Organism: Homo sapiens
Source: GenCC gene-disease validity submissions

Genes (1):
- CDKN2A (cyclin dependent kinase inhibitor 2A): supportive (autosomal dominant, Orphanet) PMID:21249757

Disease: familial atypical multiple mole melanoma syndrome
Identifier: MONDO:0018453
